Compound: ISOSAFROLE
Species: Homo sapiens
Database: DSigDB
Evidence: PubChem bioassay activity

Targets (1):
- TDP1 (tyrosyl-DNA phosphodiesterase 1): Potency 3.1623 uM; Potency 7.0795 uM
